Lower Extremity Deep Vein Thrombosis
Rattus norvegicus, Rat Genome Database disease ontology annotations

The formation or presence of a blood clot (THROMBUS) within a vein of the lower extremity.

Identifier: DOID:9006614
Synonyms: deep vein thrombosis of leg; deep vein thrombosis of lower limb
Parent terms: is a Venous Thrombosis
Evidence codes: ISO sequence orthology

Genes annotated directly (1):
- Ccl2 (C-C motif chemokine ligand 2): ISO PMID:16273763
